Set: positive regulation of mrna splicing, via spliceosome
Species: Homo sapiens
Database: Harmonizome dataset GO Biological Process Annotations
Description: Any process that activates or increases the rate or extent of mRNA splicing via a spliceosomal mechanism. (Gene Ontology, GO_0048026)
Link: http://amigo.geneontology.org/amigo/term/GO:0048026
Set type: biological process
Association: gene-biological process associations from curated gene annotations
Measurement: association by literature curation

Genes (16):
- CELF3 (CUGBP Elav-like family member 3)
- CELF4 (CUGBP Elav-like family member 4)
- DAZAP1 (DAZ associated protein 1)
- HMX2 (H6 family homeobox 2)
- HSPA8 (heat shock protein family A (Hsp70) member 8)
- LMNTD2 (lamin tail domain containing 2)
- OBI1 (ORC ubiquitin ligase 1)
- PRPF19 (pre-mRNA processing factor 19)
- RBMX (RNA binding motif protein X-linked)
- SF3B4 (splicing factor 3b subunit 4)
- SLC39A5 (solute carrier family 39 member 5)
- SNRNP70 (small nuclear ribonucleoprotein U1 subunit 70)
- SNW1 (SNW domain containing 1)
- THRAP3 (thyroid hormone receptor associated protein 3)
- TRA2B (transformer 2 beta homolog)
- ZFP64 (ZFP64 zinc finger protein)
